Gene set: fibrous dysplasia of the bones
Species: Homo sapiens
Database: Harmonizome dataset HPO Gene-Disease Associations
Description: Tumor-like growths that consist of replacement of the medullary bone with fibrous tissue, causing the expansion and weakening of the areas of bone involved. Especially when involving the skull or facial bones, the lesions can cause externally visible deformities. The skull is often, but not necessarily, affected, and any other bone or bones may be involved. Fibrous dysplasia can either effect isolated bones (Monostotic fibrous dysplasia) or also generalized all bones of the body (Polyostotic fibrous dysplasia). (Human Phenotype Ontology, HP_0010734)
Link: http://compbio.charite.de/hpoweb/showterm?id=HP:0010734
Set type: phenotype
Association: gene-phenotype associations by mapping disease genes to disease phenotypes
Measurement: association by data aggregation

Genes (1):
GNAS
